Chordoma
Homo sapiens, Enrichr library Rare Diseases GeneRIF ARCHS4 Predictions

Set type: genes associated with a disease
Resource: https://www.ncbi.nlm.nih.gov/gene/about-generif

Genes (200):
ABCC1, ABL1, ACIN1, ACTN1, ACTN4, ADAM9, AKT1, AKT1S1, ANAPC2, ANKRD52, AP3D1, APH1A, ARHGEF11, ARHGEF2, ATXN2L, ATXN7L3, B4GALT5, BAG6, BLTP2, BSG, CALR, CAPNS1, CARM1, CCAR2, CCDC71,
CDC42BPB, CENPB, CHMP4B, CHPF2, CLIC4, CLPTM1, CLUH, CMTR1, CNOT1, CNOT12, CNOT3, COPG1, CRTAP, CTNNA1, CYFIP1, DHX37, DLST, DNM2, DVL3, EEF2, EIF3B, EIF4G1, EIF4H, ERF, ERGIC1,
ETF1, FAM120A, FKBP10, FLII, FLNA, FLNB, GALNT2, GANAB, GATAD2A, GCN1, GPR107, GRINA, GTF3C1, HDGF, HDLBP, HIRA, HMGXB3, HNRNPL, HNRNPUL1, HTT, HUWE1, HYOU1, IGF2R, INCENP, INF2,
INPPL1, INTS1, IPO7, IRAK1, ISY1-RAB43, ITGB1, ITGB5, ITPR3, KDM5C, KHNYN, KHSRP, LAMB2, LAMC1, LAMP1, LASP1, LMNA, LMNB2, LONP1, LRRC59, MAPKAP1, MAPKAPK2, MGAT1, MGAT4B, MINK1, MLEC,
MMP14, MOGS, MYBBP1A, MYH9, MYO1C, MYO1E, MYO9B, MYOF, NACC1, NCOR2, NDST1, NECTIN2, NELFB, NFE2L1, NFKB2, NIBAN2, NOMO1, NOP9, NUCB1, OGFR, P4HB, PACSIN2, PCNX3, PDIA3, PDIA4,
PES1, PHRF1, PIEZO1, PKM, PLCB3, PLEKHM2, PLOD1, PLXNB2, PPP6R1, PRKCSH, PRPF19, PRPF8, PRRC2A, PSMD3, PTBP1, PTPA, PTPN1, PVR, RAB35, RAB5C, RAD23B, RRBP1, SART1, SBNO2, SCAF1,
SDF4, SEC16A, SEC61A1, SENP3, SEPTIN9, SHC1, SLC12A4, SLC39A7, SLC4A2, SLC7A1, SMG5, SND1, SNX33, SNX9, SPSB1, SRC, STRN4, SUPT6H, SURF4, SZRD1, TAF15, TAOK2, TBC1D9B, TJP2, TLN1,
TM9SF4, TMED9, TMEM214, TMEM63B, TNIP1, TPD52L2, TPM4, TRAF7, TRIM25, TRIM28, TRIP10, TRIP12, TRRAP, U2AF2, UBE2Z, UBE3C, UBR4, UPF1, VARS1, VCP, WDR1, XAB2, YKT6, ZC3H7B, ZDHHC5
